Organism: Homo sapiens
Source: Harmonizome dataset GeneRIF Biological Term Annotations
Set type: biological term
Association: gene-biological term associations from literature-supported statements describing functions of genes
Measurement: association by literature curation

Genes (8):
DKK1 MMP3 MMP1 CD40 CD274 MMP2 PLAT MMP13

Gene set: tipping
